neural crest formation
Sus scrofa, Gene Ontology annotations

The formation of the specialized region of ectoderm between the neural ectoderm (neural plate) and non-neural ectoderm. The neural crest gives rise to the neural crest cells that migrate away from this region as neural tube formation proceeds.

Identifier: GO:0014029
Parent terms: is a epithelial to mesenchymal transition; is a anatomical structure formation involved in morphogenesis; part of chordate embryonic development
Child terms with annotated genes: neural crest cell fate commitment (4)
Aspect: biological process
Evidence codes: IEA electronic annotation

Genes annotated directly: involved in, IEA (6):
LRP6 CHRD KBTBD8 TCOF1 KLHL12 NOLC1

Further genes annotated to more specific terms (4):
GSC EDN1 SOX9 EDNRA
